# PRKAA1 (protein kinase AMP-activated catalytic subunit alpha 1)

Organism: Homo sapiens
Source: KEA3, PhosphoNetworks.rawKSI library
Content: substrates found on protein microarrays (PhosphoNetworks)

Substrates (169):
ZBED1, HNRNPK, CD99L2, HSFX1, CDK9, CSTF2T, ZSCAN20, RPA2, PHKG2, ANKS1A, RBM46, PPP2R1B, RXRG, NOC2L, HMGN3, NCBP2, SARS1, ADIPOR2, ZNF503, MTA1, ASPSCR1, EXO5, FEV, ARHGAP20, RPA1,
OLIG3, ETS1, NFYB, SFMBT1, SFT2D1, CHEK2, PINX1, MDM4, TRAT1, HLCS, AADAT, NFATC3, NRBP1, CDK2, ACTL6B, MLX, FOXN3, DHX29, WDR45B, PPIE, ZHX1, POLR1C, PPP1R13L, TFAM, ARRDC4,
SRRM3, ERAL1, PAGE4, EIF4A2, NEUROD1, PRDM1, MYRF, MXD1, PHF1, NOL7, UBE2E2, SSBP3, CSRP3, CEP43, MT-CO1, TRIM26, PRKACB, OTUD7B, VAMP3, ZCCHC8, RBM17, MITF, PPP2R1A, EZH1, MAPK12,
ORC1, CRY1, BCL3, ALDOC, WWP1, EIF4B, DAZAP1, TAF6, CTTN, PDS5A, CNOT6, EP400, CSDE1, UBXN1, NUP107, RET, TTF2, COPS6, RIPK3, ZNF597, BFAR, NFATC4, MAX, STK16, ZMYM3,
RPS6KA2, DCP1A, RELL2, MEIS2, ZBTB18, ATF7, ASAP3, EIF4H, HIRIP3, MRPL10, ANKRD1, KLHL25, GPBP1L1, SOX30, PHB2, PBX2, XRCC4, LIG1, SPAG7, FAM193B, AGFG2, SSBP4, ERCC6L, TERF2IP, PTBP1,
SSX4, SOX10, DAPK2, UHMK1, CAMKK1, PRKD2, MAPK8, MAPK7, SRF, ZIC4, LUZP1, MAP4K5, CDC25A, FGR, NUP133, PMS2P3, DNAJB2, ZDHHC11, CHGB, DGCR8, ETS2, RAD51, HCLS1, LZTFL1, DSE,
NRIP2, MAGEB6, POP7, PRKACA, ERF, MBNL3, ATF6, MDFI, ZYX, KLHDC4, ABI2, CCM2, ZNF606, MAGEA9, VAMP4, CCDC25, ZBTB44, CSAG2, HSBP1
